ZNF732 (zinc finger protein 732)
Homo sapiens, ChEA3 tissue library, lymphatic

Content: genes co-expressed with the factor in samples of this tissue

Co-expressed genes (300):
SP6, RP11-84C10.1, CST6, ACER2, AC091492.2, PTPRR, RP11-959I15.1, S100G, CTC-339O9.2, SLC39A2, RP11-601H16.1, CRH, GPR15LG, FREM2, KRT20, CYP2J2, DHRS2, AL022344.2, PRLR, CTD-2269E23.3, ASIC5, NPPB, PSORS1C2, GUCA2A, CYCSP6,
HAVCR1, FZD5, FAHD2P1, ACE2, RP11-138C24.2, SOX14, AP000705.6, PLA2G2F, SCNN1G, MDFI, HOXA13, SEPTIN8, PCDH10, AC008132.14, PPARG, ITGB1, CHIAP3, SKP2, RP11-42L13.3, FERMT1, CTC-559E9.13, NOP56P2, VSIG2, TDRD1, SACK1B,
MAGEA5P, HYAL6P, ZNF486, NBPF22P, RP3-377O6.2, RP11-100E13.3, ADGRF4, ZNF619P1, CEACAMP5, UPK1B, PSCA, RP11-643A5.1, MYCL, MBNL3, ATG3P1, ADAM10, HMGCS2, DLGAP1, CTD-2138O14.1, PADI3, BMP3, RP11-557C9.1, NIPA2P2, TOMM34, CCNYL2,
CYP4Z2P, GRIN2D, EDA2R, RP11-536C10.26, CHCHD3P2, RPL7L1P2, LAMA1, ACOX1, GFPT1, ELF5, TRIM33, TOX3, RP11-478C6.5, ANGPT4, BNIP3P24, DENND4C, NIPAL1, IGSF3, RP11-143H17.1, AMOT, RDX, TMEM229A, RP11-42L13.2, CTD-2299E8.1, RP11-30B1.1,
PKD1L1, FAM8A4P, UPK3A, DNMT3B, GRHL1, NEBL, MAGEA8, ACSL4, IGFBP3, VGLL1, RP11-56H7.2, CFAP47, C7orf33, HS3ST5, RP11-478C6.6, RP4-591B8.3, NF1P4, AL135787.1, RP11-184J23.2, PTPRM, CTD-2542C24.14, RP11-108N13.1, ANO6, TFRC, CERS3,
GALNT1, CDCA4P4, DPRX, ISM2, QSER1, RP11-472F14.4, SOWAHC, SLC38A4, SOWAHB, FSCB, NF1P11, TFPI2, PLEKHG6, RP11-288C17.3, SMARCA1, RP11-288C17.1, RP11-98E6.1, RP5-862P8.2, BNIP3P16, GRHL3, OLR1, PKHD1, FMO9P, NFYAP1, RP11-1217F2.22,
ZDHHC5, MAN1A2, AXDND1, CGB8, PPP1R3C, HSPD1P6, TRHDE, HAPLN1, AC024067.1, LRRC19, CD46, CTB-167G5.6, RP11-575G13.2, SLC7A15P, GAPDHP66, NECTIN4, DKK1, SLC30A2, AC000041.8, EIF2S2, IGF2BP3, PEX13, ATP12A, HSD3B1, CTD-2046J7.1,
TASOR2, RP13-157F18.2, KIF5B, MED15P1, SYT16, FNDC3B, TMEM97, SYTL5, TINAGL1, F11R, FXYD3, DCBLD1, LSP1P3, SLC26A2, RP11-80H5.5, PITX2, NT5DC2, AMMECR1LP1, SPAM1, GBX1, GPLD1, GLDC, RP11-989E6.13, HCAR1, CIMAP3,
NET1, OR7E4P, TUBB8P1, STS, C6orf120, DNAJC3, RP11-165N19.2, SLC30A1, BNIP3P17, UGGT2, RP11-407N17.3, LAMB1, KCNK5, TGFBRAP1, GOLIM4, PLOD2, CD24, PLXNA1, ZNF695, ITGAV, FKBP10, PTPN21, AGRN, GCN1, R3HDM2P1,
GAS2L3, TRAM1, MDM2, NUDT19P5, RALBP1, LIPG, SPINT1, PPP6R3, EFR3A, RGS17, SUSD1, AMOTL2, LRP11, RP11-614F17.1, MRPL57P1, RPS20P23, RP5-1173P7.1, ZNF682, RPL31P20, SLC23A2, GABRE, FLRT3, PPM1H, MORF4L1P7, TMEM45B,
RP11-174N3.4, HSPE1P11, RP11-611O2.6, VEPH1, GATM, SLC11A2, NHLH2, GJD3, MKRN5P, FKBP14, KRT80, AKR1E2, GIPC1, PTPDC1, MTND1P21, CHST3, CDH1, HOXA11, RP11-255H23.5, NECTIN1, MNS1, RP11-761B3.1, AC005229.5, COPG1, CSDE1,
ICMT, MYOF, PHB1P2, KRT18P1, RPL7P29, NRAS, ENTPD5, SACK1D, GPR78, SLC6A15, RP11-973N13.2, CTD-2533G20.1, SUMO2P2, PAX3, EN2, ARHGAP29, PCDHGA2, FN1, GPAM, CPD, KPNB1, NIBAN2, ATP7B, STT3B, EVPL
